# clustered

Organism: Homo sapiens
Source: Harmonizome dataset GeneRIF Biological Term Annotations
Set type: biological term
Association: gene-biological term associations from literature-supported statements describing functions of genes
Measurement: association by literature curation

Genes (89):
ADA, ADAMTS4, ADIPOQ, AICDA, APEX1, APOBEC3B, ATOH1, ATP7B, CD247, CD3D, CD3E, CD3G, CD81, CDKN1C, CHD7, CHRNA3, CHRNA5, CHRNB4, CLDN1, CLDN17, CLDN22, CLDN24, CLDN3, CLDN4, CLDN6,
CLDN8, CLDN9, CST8, CST9L, CYP17A1, DEK, DPP4, EGFR, ESR1, FASLG, GCKR, GIMAP1, GRHL2, GRM1, HBA2, HBG1, HBG2, HES6, HGF, HLA-C, HS3ST5, HTT, ICAM1, IDH1, INF2,
KCNB1, KCNMA1, KIT, KRT1, MECOM, MEFV, MEP1B, MLH1, MSH2, MSI2, NRXN1, NTHL1, NTNG2, OLR1, PCNA, PGAP3, PIK3CA, PLA2G2D, PLP1, POLB, POLD1, PRRT2, PTEN, PTPN11, RAB7A,
SATB2, SELE, SELPLG, SNCA, SRC, TGM1, TNFSF10, TRRAP, UBR3, USP8, VCAM1, WNT3A, WNT9A, YY1
